GO term: antigen processing and presentation of exogenous peptide antigen via MHC class II
Species: Xenopus tropicalis
Database: Gene Ontology annotations
Description: The process in which an antigen-presenting cell expresses a peptide antigen of exogenous origin on its cell surface in association with an MHC class II protein complex. The peptide antigen is typically, but not always, processed from a whole protein.
Identifier: GO:0019886
Synonyms: exogenous peptide antigen processing and presentation via MHC class II
Parent terms: is a antigen processing and presentation of exogenous peptide antigen; is a antigen processing and presentation of peptide antigen via MHC class II
Aspect: biological process
Evidence codes: IBA biological aspect of ancestor

Genes annotated directly: involved in, IBA (7):
- LOC108645255 (tyrosine-protein phosphatase non-receptor type substrate 1)
- mhc2-dma (major histocompatibility complex, class II, DM alpha)
- LOC105948244
- mhc2-daa (major histocompatibility complex, class II, DA alpha)
- mhc2-dab (major histocompatibility complex, class II, DA beta)
- mhc2-dcb (major histocompatibility complex, class II, DC beta)
- ctse (cathepsin E)
